# oocyte/zygote/embryo maturation arrest 1

Organism: Rattus norvegicus
Source: Rat Genome Database disease ontology annotations
Evidence codes: ISO sequence orthology

An oocyte/zygote/embryo maturation arrest that is characterized by the presence of abnormal oocytes that lack a zona pellucida and that has material basis in homozygous or compound heterozygous mutation in the ZP1 gene on chromosome 11q12.2.

Genes annotated directly (2):
- Pabpc1l (poly(A) binding protein, cytoplasmic 1-like): ISO from ClinVar
- Zp1 (zona pellucida glycoprotein 1): ISO from OMIM; ISO from ClinVar PMID:25741868

Identifier: DOID:0061303
Synonyms: oocyte maturation defect 1; OOMD1; OZEMA1
Parent terms: is a autosomal recessive disease; is a oocyte/zygote/embryo maturation arrest; is a Female Infertility
